Disease: liposarcoma
Species: Danio rerio
Database: Alliance of Genome Resources disease annotations
Description: A connective tissue cancer that arises in fat cells in deep soft tissue retroperitoneum and the extremities.
Identifier: DOID:3382
Synonyms: lipomatous cancer; liposarcomas; malignant lipomatous tumor; malignant tumor of Adipose tissue
Parent terms: is a sarcoma; is a connective tissue cancer; is a Adipose Tissue Neoplasms
Child terms with annotated genes: myxoid liposarcoma (1)
Evidence codes: IEA electronic annotation

Associated genes (2):
- fus (FUS DNA/RNA binding protein): implicated via orthology, IEA based on FUS (Hsa)
- il22 (interleukin 22): implicated via orthology, IEA based on Il22 (Mmu)

Further genes annotated to more specific terms (1):
ddit3
